# txnrd2

Organism: Homo sapiens
Source: Harmonizome dataset GeneRIF Biological Term Annotations
Set type: biological term
Association: gene-biological term associations from literature-supported statements describing functions of genes
Measurement: association by literature curation

thioredoxin reductase 2. This gene encodes a member of the class I pyridine nucleotide-disulfide oxidoreductase family. The encoded protein is a selenocysteine-containing flavoenzyme that maintains thioredoxins in a reduced state, thereby playing a key role in regulating the cellular redox environment. Mammals have three related thioredoxin reductases. This gene encodes a mitochondrial form important for scavenging of reactive oxygen species in mitochondria. Alternatively spliced transcript variants encoding different isoforms have been described. [provided by RefSeq, Sep 2013] (NCBI Entrez Gene Database, 10587)

Genes (5):
- ARVCF (ARVCF delta catenin family member)
- COMT (catechol-O-methyltransferase)
- GPX1 (glutathione peroxidase 1)
- TXNRD1 (thioredoxin reductase 1)
- TXNRD2 (thioredoxin reductase 2)
